Structure: mesothoracic dorsal triscolopidial chordotonal organ dch3
Species: Drosophila melanogaster
Database: Alliance of Genome Resources curated wild-type expression
Description: Triscolopidial chordotonal organ located in the dorsal sensory cluster of the embryonic/larval mesothoracic segment.
Identifier: FBbt:00002752
Parent terms: is a larval sense organ; is a triscolopidial chordotonal organ; part of larval mesothoracic dorsal sensory cluster

Genes expressed here (2):
- futsch (futsch): (embryonic stage 17, immunohistochemistry) PMID:15296748; (embryonic stage 14, immunohistochemistry) PMID:15296748; 3 more
- tau (tau): (embryonic stage 16, immunohistochemistry) PMID:11578871; (embryonic stage 17, immunohistochemistry) PMID:11578871; 3 more
